microRNA set: GO0014834 satellite cell maintenance involved in skeletal muscle regeneration
Species: Rattus norvegicus
Database: miEAA, miRWalk GO mature

microRNAs (3):
rno-miR-1-3p, rno-miR-206-3p, rno-miR-320-3p
